Organism: Schizosaccharomyces pombe
Source: PomBase single-locus phenotype annotations

Genes whose perturbation gives this phenotype (6):
- cdc23 (MCM-associated protein Mcm10): cdc23-ND3 (partial_amino_acid_deletion, Not assayed or wild type, Other) PMID:14766746; cdc23-CD3 (partial_amino_acid_deletion, Not assayed or wild type, Other) PMID:14766746
- ssb1 (DNA replication factor A subunit Ssb1): ssb1-G78E (amino_acid_mutation, Not assayed or wild type, Other) PMID:22645654
- smc5 (Smc5-6 complex SMC P-loop ATPase subunit Smc5): smc5-R609E,R615E (amino_acid_mutation, Not assayed or wild type, Other) PMID:28134253
- rad52 (DNA recombination mediator Rad52 (previously Rad22)): rad52-R45K (amino_acid_mutation, Not assayed or wild type, Enzyme assay data) PMID:32355220
- prf1 (RNA polymerase II-associated Paf1 complex protein): prf1-R227A (amino_acid_mutation, Not assayed or wild type, Electrophoretic mobility shift assay data) PMID:32366382; prf1-R296E (amino_acid_mutation, Not assayed or wild type, Electrophoretic mobility shift assay data) PMID:32366382; prf1-R262E (amino_acid_mutation, Not assayed or wild type, Electrophoretic mobility shift assay data) PMID:32366382
- cut14 (condensin complex SMC subunit Smc2): cut14-Y1 (amino_acid_mutation, Not assayed or wild type, Other) PMID:22645654

Phenotype: decreased single-stranded DNA binding
A molecular function phenotype in which occurrence of single-stranded DNA binding by a gene product is decreased, when a gene or the bound DNA sequence is mutated. The affected gene product may be encoded by the mutated gene, or by a different gene.
Identifier: FYPO:0004385
Synonyms: decreased ssDNA binding; reduced single-stranded DNA binding
Parent terms: is a decreased DNA binding
